Organism: Schizosaccharomyces pombe
Source: PomBase single-locus phenotype annotations

Genes whose perturbation gives this phenotype (1):
- cyr1 (adenylate cyclase): cyr1delta (deletion, cell growth assay) PMID:1863602

Phenotype: cAMP absent from cell
A cell phenotype in which the amount of cyclic AMP (cAMP) measured in a cell is too low to detect.
Identifier: FYPO:0003159
Synonyms: cyclic AMP absent from cell
Parent terms: is a decreased cellular cAMP level; is a substance absent from cell; is a decreased cellular pentose phosphate level
